Organism: Nakaseomyces glabratus CBS 138
Source: Gene Ontology annotations
Aspect: biological process
Evidence codes: IEA electronic annotation

Genes annotated directly (2):
- CAGL0J05984g: acts upstream of or within, IEA
- CAGL0G07425g: acts upstream of or within, IEA

Further genes annotated to more specific terms (9):
CAGL0A03366g, CAGL0H02893g, CAGL0K04499g, APT1, CAGL0H07887g, CAGL0M00484g, CAGL0B02794g, CAGL0K05027g, ADE2

GO term: purine ribonucleoside monophosphate biosynthetic process
The chemical reactions and pathways resulting in the formation of purine ribonucleoside monophosphate, a compound consisting of a purine base linked to a ribose sugar esterified with phosphate on the sugar.
Identifier: GO:0009168
Synonyms: purine ribonucleoside monophosphate anabolism; purine ribonucleoside monophosphate biosynthesis; purine ribonucleoside monophosphate formation; purine ribonucleoside monophosphate synthesis
Parent terms: is a purine nucleoside monophosphate biosynthetic process; is a ribonucleoside monophosphate biosynthetic process; is a purine ribonucleoside monophosphate metabolic process
Child terms with annotated genes: AMP biosynthetic process (3); GMP biosynthetic process (1); IMP biosynthetic process (6)
